# EMILIN complex

Organism: Homo sapiens
Source: Gene Ontology annotations
Aspect: cellular component
Evidence codes: IEA electronic annotation; IMP mutant phenotype; IPI physical interaction; ISS sequence or structural similarity

The elastin microfibril interface located protein (EMILINs) are glycoprotein complexes of the C1q/TNF superfamily characterized by an N-terminal EMI domain. EMILIN homotrimers assemble to form supramolecular EMILIN structures.

Genes annotated directly (3):
- EMILIN1 (elastin microfibril interfacer 1): part of, IPI PMID:10821830; IMP PMID:18463100
- EMILIN2 (elastin microfibril interfacer 2): part of, IEA; ISS PMID:22334695
- EMILIN3 (elastin microfibril interfacer 3): part of, IEA; ISS PMID:22334695

Identifier: GO:1990971
Parent terms: is a protein complex involved in cell-matrix adhesion; is a extracellular protein-containing complex; part of elastic fiber
